# alpha,alpha-trehalose-phosphate synthase (UDP-forming) activity

Organism: Candida albicans SC5314
Source: Gene Ontology annotations
Aspect: molecular function
Evidence codes: IBA biological aspect of ancestor; IDA direct assay; IGI genetic interaction; IMP mutant phenotype; ISS sequence or structural similarity

Catalysis of the reaction: UDP-glucose + D-glucose-6-phosphate = UDP + alpha,alpha-trehalose-6-phosphate.

Genes annotated directly (1):
- TPS1 (alpha,alpha-trehalose-phosphate synthase (UDP-forming) TPS1): enables, IDA PMID:28743811; IMP PMID:28743811; IGI PMID:9683476; ISS PMID:9683476; 1 more

Identifier: GO:0003825
Synonyms: transglucosylase activity; trehalose 6-phosphate synthase activity; trehalose 6-phosphate synthetase activity; trehalose-phosphate synthase activity; trehalose-phosphate synthetase activity; trehalosephosphate-UDP glucosyl transferase activity
Parent terms: is a UDP-glucosyltransferase activity
